# TRMT1

Organism: Homo sapiens
Source: Harmonizome dataset Pathway Commons Protein-Protein Interactions
Set type: interacting protein
Association: protein-protein associations from low-throughput or high-throughput protein-protein interaction data
Measurement: association by data aggregation

tRNA methyltransferase 1 homolog (S. cerevisiae).  (NCBI Entrez Gene Database, 55621)

Genes (28):
- TWF1 (twinfilin actin binding protein 1)
- TXNDC5 (thioredoxin domain containing 5)
- GANAB (glucosidase II alpha subunit)
- QARS
- TPRKB (TP53RK binding protein)
- CSDE1 (cold shock domain containing E1)
- VBP1 (VHL binding protein 1)
- XRCC5 (X-ray repair cross complementing 5)
- SUMO2 (small ubiquitin like modifier 2)
- THUMPD2 (THUMP domain 2 tRNA and snRNA guanosine methyltransferase)
- JUP (junction plakoglobin)
- DARS1 (aspartyl-tRNA synthetase 1)
- UBC (ubiquitin C)
- NARS1 (asparaginyl-tRNA synthetase 1)
- ZNF598 (zinc finger protein 598, E3 ubiquitin ligase)
- TARBP2 (TARBP2 subunit of RISC loading complex)
- ATP6V1B2 (ATPase H+ transporting V1 subunit B2)
- PDE3A (phosphodiesterase 3A)
- MAGEA11 (MAGE family member A11)
- C1QBP (complement C1q binding protein)
- NUDC (nuclear distribution C, dynein complex regulator)
- TERF1 (telomeric repeat binding factor 1)
- AGO2 (argonaute RISC catalytic component 2)
- ATP6V1B1 (ATPase H+ transporting V1 subunit B1)
- SAMHD1 (SAM and HD domain containing deoxynucleoside triphosphate triphosphohydrolase 1)
- IARS1 (isoleucyl-tRNA synthetase 1)
- EPRS1 (glutamyl-prolyl-tRNA synthetase 1)
- KARS1 (lysyl-tRNA synthetase 1)

Link: http://www.ncbi.nlm.nih.gov/gene/55621
